# GOMF_O_ACETYLTRANSFERASE_ACTIVITY

Organism: Homo sapiens
Source: MSigDB 2026.2.Hs, GO molecular function

O-acetyltransferase activity

Members (11):
CASD1, CHAT, CRAT, GNPAT, IFNB1, LPCAT1, LPCAT2, LPCAT4, NAT1, NAT2, NXPE1

Exact source: GO:0016413
